Organism: Homo sapiens
Source: Enrichr library BioPlex 2017
Set type: proteins that physically interact with the named protein or belong to its complex
Resource: http://bioplex.hms.harvard.edu/

Genes (23):
ANGEL2, HASPIN, TUBB3, RRBP1, AHCYL2, ATP23, RNGTT, KTN1, EEF1A1, EEF1B2, VWA8, CARS1, PRAME, EEF1A2, ARK2N, MAP1B, ABTB1, BATF3, EEF1G, TUBB8, VARS1, C1QBP, MLLT6

Gene set: EEF1D
